Organism: Caenorhabditis elegans
Source: Gene Ontology annotations
Aspect: cellular component
Evidence codes: IBA biological aspect of ancestor; IC inferred by curator; IDA direct assay; IEA electronic annotation; IPI physical interaction; NAS non-traceable author statement

Genes annotated directly (12):
- paa-1: part of, IDA PMID:17218259; IPI with let-92, rsa-1 PMID:17218259; NAS PMID:23336080; IBA; 1 more
- sur-6: part of, NAS PMID:23336080; IEA; IBA
- rsa-2 (Regulator of spindle assembly protein 2): part of, IDA PMID:17218259
- T22D1.5 (EF-hand domain-containing protein): part of, NAS PMID:23336080; IBA
- spd-5 (Spindle-defective protein 5): part of, IDA PMID:17218259
- F47B8.3 (Glutaredoxin domain-containing protein): part of, NAS PMID:23336080
- pptr-1: part of, IC PMID:19249087; NAS PMID:23336080; IEA; IBA
- rsa-1: part of, IDA PMID:17218259; NAS PMID:23336080
- let-92: part of, IDA PMID:17218259; IPI with paa-1, rsa-1 PMID:17218259; NAS PMID:23336080
- F43B10.1 (EF-hand domain-containing protein): part of, IBA
- Y71H2AM.20: part of, IBA
- pptr-2: part of, NAS PMID:23336080; IEA; IBA

GO term: protein phosphatase type 2A complex
A protein complex that has protein serine/threonine phosphatase activity that is polycation-stimulated (PCS), being directly stimulated by protamine, polylysine, or histone H1; it constitutes a subclass of several enzymes activated by different histones and polylysine, and consists of catalytic, scaffolding, and regulatory subunits. The catalytic and scaffolding subunits form the core enzyme, and the holoenzyme also includes the regulatory subunit.
Identifier: GO:0000159
Synonyms: PP2A complex
Parent terms: is a protein serine/threonine phosphatase complex
